GO term: regulation of anthocyanin catabolic process
Species: Arabidopsis thaliana
Database: Gene Ontology annotations
Description: Any process that modulates the frequency, rate or extent of anthocyanin catabolic process.
Identifier: GO:1900000
Synonyms: regulation of anthocyanin breakdown; regulation of anthocyanin catabolism; regulation of anthocyanin degradation
Parent terms: is a regulation of catabolic process; is a regulation of anthocyanin metabolic process
Regulates: regulates anthocyanin-containing compound catabolic process
Aspect: biological process
Evidence codes: IMP mutant phenotype

Genes annotated directly (1):
- UGT76C2 (UDP-glucosyl transferase 76C2): acts upstream of or within, IMP PMID:22051886
